non-canonical Wnt signaling pathway via JNK cascade (GO:0038031)
Homo sapiens, miEAA, GO Annotations indirect mature

microRNAs (94):
- hsa-miR-6732-3p
- hsa-miR-6750-5p
- hsa-miR-1207-5p
- hsa-let-7e-5p
- hsa-miR-4471
- hsa-miR-8059
- hsa-miR-6830-5p
- hsa-miR-485-5p
- hsa-let-7i-5p
- hsa-miR-548t-3p
- hsa-miR-204-5p
- hsa-miR-4500
- hsa-miR-548aa
- hsa-miR-1245a
- hsa-miR-548m
- hsa-miR-4316
- hsa-let-7d-5p
- hsa-miR-1-3p
- hsa-miR-6883-5p
- hsa-miR-548as-3p
- hsa-miR-6822-5p
- hsa-miR-6755-5p
- hsa-miR-6843-3p
- hsa-miR-202-3p
- hsa-miR-93-5p
- hsa-miR-6722-3p
- hsa-miR-24-3p
- hsa-miR-6884-5p
- hsa-miR-542-3p
- hsa-miR-126-5p
- hsa-miR-153-5p
- hsa-miR-149-3p
- hsa-miR-4784
- hsa-miR-3975
- hsa-miR-335-5p
- hsa-miR-331-5p
- hsa-miR-1247-5p
- hsa-miR-10a-5p
- hsa-miR-6513-3p
- hsa-let-7a-5p
- hsa-miR-4795-3p
- hsa-let-7b-5p
- hsa-miR-486-3p
- hsa-miR-27b-3p
- hsa-miR-26b-5p
- hsa-miR-548ap-3p
- hsa-miR-4649-3p
- hsa-miR-655-5p
- hsa-miR-136-3p
- hsa-miR-3919
- hsa-miR-10b-5p
- hsa-miR-6758-5p
- hsa-miR-6856-5p
- hsa-miR-185-5p
- hsa-miR-765
- hsa-miR-3937
- hsa-miR-6721-5p
- hsa-miR-4458
- hsa-miR-6805-5p
- hsa-miR-6848-3p
- hsa-let-7g-5p
- hsa-let-7f-5p
- hsa-miR-4677-3p
- hsa-let-7c-5p
- hsa-miR-142-3p
- hsa-miR-4654
- hsa-miR-1250-3p
- hsa-miR-98-5p
- hsa-miR-4644
- hsa-miR-17-3p
- hsa-miR-615-3p
- hsa-miR-5692a
- hsa-miR-6825-5p
- hsa-miR-4678
- hsa-miR-1909-3p
- hsa-miR-4756-3p
- hsa-miR-4728-5p
- hsa-miR-3188
- hsa-miR-2467-5p
- hsa-miR-6785-5p
- hsa-miR-4763-3p
- hsa-miR-3150b-3p
- hsa-miR-4769-5p
- hsa-miR-618
- hsa-miR-1294
- hsa-miR-215-5p
- hsa-miR-940
- hsa-miR-4306
- hsa-miR-320a-3p
- hsa-miR-6807-5p
- hsa-miR-192-5p
- hsa-miR-145-5p
- hsa-miR-7106-5p
- hsa-miR-8079
